Organism: Homo sapiens
Source: singleCellBase
Tissue: Gut

Markers, PMID 32060101 (4):
GNLY, NCR1, NKG7, XCL2

Markers, PMID 32060101 (2):
- NKG7 (natural killer cell granule protein 7)
- GNLY (granulysin)

Cell type: Natural killer (NK) cells, Gut
Papers: Single-Cell Genomic Characterization Reveals the Cellular Reprogramming of the Gastric Tumor Microenvironment
